Organism: Escherichia coli K-12 MG1655
Source: iModulonDB, dataset precise815
Method: independent component analysis of an RNA expression compendium
Expression variance explained: 0.25%

Member genes:
- hyaA (b0972): hydrogenase 1 small subunit [Energy production and conversion]
- hyaB (b0973): hydrogenase 1 large subunit [Energy production and conversion]
- hyaC (b0974): hydrogenase 1 cytochrome b subunit [Energy production and conversion]
- hyaD (b0975): putative hydrogenase 1 maturation protease HyaD [Post-translational modification, protein turnover,and chaperones]
- hyaE (b0976): putative HyaA chaperone [Function unknown]
- hyaF (b0977): protein HyaF [Energy production and conversion]
- appC (b0978): cytochrome bd-II ubiquinol oxidase subunit I [Energy production and conversion]
- yjiH (b4330): Gate family protein YjiH [Function unknown]

iModulon: Hydrogenase 1 iModulon
Category: Redox Stress
